Disease: Leber congenital amaurosis 11
Species: Rattus norvegicus
Database: Alliance of Genome Resources disease annotations
Description: A Leber congenital amaurosis that has material basis in mutation n the IMPDH1 gene on chromosome 7q31.3-q32.
Identifier: DOID:0110216
Synonyms: LCA11
Parent terms: is a autosomal dominant disease; is a Leber congenital amaurosis
Evidence codes: IEA electronic annotation

Associated genes (1):
- Impdh1 (inosine monophosphate dehydrogenase 1): implicated via orthology, IEA based on IMPDH1 (Hsa)
